# L-malate dehydrogenase (NAD+) activity

Organism: Gallus gallus
Source: Gene Ontology annotations
Aspect: molecular function
Evidence codes: IBA biological aspect of ancestor; IEA electronic annotation; TAS traceable author statement

Catalysis of the reaction: (S)-malate + NAD+ = oxaloacetate + NADH + H+.

Genes annotated directly (3):
- MDH1B (malate dehydrogenase 1B): enables, IBA
- MDH2 (malate dehydrogenase 2): enables, TAS; IEA; IBA
- MDH1 (malate dehydrogenase 1): enables, TAS; IEA

Identifier: GO:0030060
Synonyms: NAD-L-malate dehydrogenase activity
Parent terms: is a malate dehydrogenase activity; is a oxidoreductase activity, acting on the CH-OH group of donors, NAD or NADP as acceptor
